protein transport (GO:0015031)
Caenorhabditis elegans, WormEnrichr library Coexpression Predicted GO Biological Process 2018

Set type: genes predicted for the term from their co-expression with genes already linked to it

Genes (65):
- ags-3 (Activator of G protein signaling;TPR_REGION domain-containing protein;Tetratricopeptide repeat protein 28)
- aps-2 (AP complex subunit sigma)
- ast-1 (Transcription factor ast-1)
- atg-5 (Autophagy-related protein 5)
- bath-43
- bra-1 (MYND-type domain-containing protein)
- C33A11.2 (Aa_trans domain-containing protein)
- cap-1 (F-actin-capping protein subunit alpha)
- ceh-20 (Homeobox protein ceh-20)
- ceh-24 (Homeobox protein ceh-24)
- ceh-6 (Homeobox protein ceh-6)
- cfap-20 (Cilia- and flagella-associated protein 20)
- cls-3 (Protein CLASP-3)
- cst-1 (Serine/threonine-protein kinase cst-1 37kDa subunit)
- daf-19 (RFX-like transcription factor daf-19)
- dct-1 (NIP3 homolog)
- efn-4 (Ephrin-4)
- elof-1 (Transcription elongation factor 1 homolog)
- exc-9 (Cysteine-rich protein 1)
- eya-1 (Protein phosphatase eya-1)
- F10E7.9 (Amino acid permease/ SLC12A domain-containing protein)
- F47G4.4 (WD_REPEATS_REGION domain-containing protein)
- gfl-1 (YEATS domain-containing protein)
- his-72 (Histone H3.3 type 2)
- hmg-1.2 (High mobility group protein 1.2)
- hpl-1 (Chromobox protein homolog hpl-1)
- hsb-1 (Heat shock factor-binding protein 1)
- hst-3.2 (Sulfotransferase domain-containing protein)
- jnk-1 (Stress-activated protein kinase jnk-1)
- kal-1 (WAP-type 'four-disulfide core)
- ldb-1 (LIM domain-binding protein 1;LIM interaction domain-containing protein)
- let-60 (Ras protein let-60)
- lgg-1 (Protein lgg-1)
- lgg-2 (Protein lgg;Protein lgg-2)
- lgl-1 (Lethal giant larvae homologue 2 domain-containing protein)
- M03C11.1 (Protein kinase domain-containing protein)
- mab-20 (Semaphorin-2A)
- mapk-15 (Mitogen-activated protein kinase 15)
- mbk-2 (Dual specificity tyrosine-phosphorylation-regulated kinase mbk-2)
- mif-3 (MIF-like protein mif-3)
- mig-2 (Ras-related C3 botulinum toxin substrate 1;Signal recognition particle protein)
- mlc-5 (Myosin-2 essential light chain)
- mls-2 (Homeobox protein mls-2)
- nxt-1 (NTF2-related export protein)
- pmk-2 (Mitogen-activated protein kinase pmk-2;mitogen-activated protein kinase)
- pmk-3 (Mitogen-activated protein kinase pmk-3;mitogen-activated protein kinase)
- rab-28 (Ras-related protein Rab-28)
- rabr-1 (RAB family)
- rgs-1 (RGS domain-containing protein;Regulator of G-protein signaling rgs-1)
- sam-4 (BLOC-1-related complex subunit 5)
- sdn-1 (Syndecan;putative syndecan)
- skr-1 (Skp1-related protein)
- snx-27 (Sorting nexin-27)
- sorf-1 (Suppressor of organelle fusion 1)
- syd-1 (Rho GTPase-activating protein syd-1)
- tbx-2 (T-box protein 2)
- tli-1 (CUE domain-containing protein)
- toca-1 (Transducer of Cdc42-dependent actin assembly protein 1 homolog)
- trpp-1 (Trafficking protein particle complex subunit)
- unc-108 (Ras-related protein Rab-2)
- vab-3 (Paired box protein 6 homolog)
- W09G3.8 (Immediate early response 3-interacting protein 1)
- Y57G11C.33 (Ras modification protein ERF4)
- Y74C10AL.2 (Transmembrane protein 50A)
- zag-1 (Zinc finger E-box-binding homeobox protein zag-1)
